Gene list: genitalia development (GO:0048806)
Species: Caenorhabditis elegans
Database: WormEnrichr library GO Biological Process AutoRIF Predicted zscore
Set type: genes predicted for the term from their co-expression with genes already linked to it

Genes (200):
aap-1, abi-1, aka-1, ani-2, athp-1, B0511.12, bath-19, brf-1, C06A5.3, C09D4.4, C16C8.12, C27C12.3, C27D9.1, C27F2.7, C32D5.10, C49F5.6, C50B6.3, C50E3.5, C50F2.2, cbd-1, cdc-25.1, cdc-48.1, cdt-2, cec-10, ced-3,
chs-1, clk-2, cpb-3, cpg-1, cpg-4, D1044.6, daf-18, deps-1, dgtr-1, dna-2, dog-1, duo-1, egg-3, egg-6, ent-5, exo-1, F12A10.8, F19B10.5, F23D12.2, F26G1.1, F31F6.1, F31F6.2, F31F6.3, F45F2.10, F46B6.5,
F52C6.3, F54E12.2, F55A12.5, F56C9.3, fsn-1, gei-14, gla-3, gld-3, glh-2, glp-1, gls-1, gon-14, gon-4, gsox-1, gyg-2, H04D03.2, H05L14.2, hcp-1, him-1, hpo-40, hrde-1, hrpk-2, icp-1, ima-2, ints-2,
inx-14, K05C4.4, K09D9.12, K09E3.7, K11H3.4, K11H3.8, K12D12.5, kin-4, klp-19, lat-1, let-99, lex-1, lotr-1, M01F1.8, marc-3, mask-1, meg-2, memi-1, memi-2, memi-3, mes-4, mex-1, mex-5, mex-6, mip-1,
mip-2, mre-11, mrp-4, msh-5, msh-6, mut-7, nefr-1, nemp-1, nfx-1, nmy-2, nos-1, npp-14, npp-7, npp-9, ntl-2.2, oma-2, oops-1, orc-1, par-3, pgap-1, picc-1, pid-5, plk-1, pold-1, pole-1,
polq-1, pqn-59, ptr-2, puf-11, puf-3, puf-5, puf-6, puf-7, puf-8, pup-2, R06C7.2, R07B7.2, R119.1, rad-54.L, rcor-1, rev-3, rga-3, rict-1, rme-2, rmh-1, rnp-8, rrf-3, rsa-2, rskn-1, rtel-1,
scc-1, scc-3, sel-5, sep-1, set-14, sin-3, smc-4, smc-6, snpc-1.2, sqv-5, srgp-1, sumv-1, sun-1, sup-17, supr-1, syp-5, T11G6.5, T12C9.7, T13F2.6, T24D1.3, tdc-1, unc-71, usip-1, usp-48, W05F2.6,
W06B4.1, wago-1, wdr-20, wdr-5.3, wee-1.3, xnd-1, xpc-1, xpf-1, Y37H2A.18, Y43E12A.3, Y50D4C.6, Y57A10A.1, Y57A10A.31, ZC317.7, zif-1, zim-3, zipt-7.1, ZK616.5, ZK809.5, ztf-1, ztf-20, ztf-8, zwl-1, zyg-11, zyg-9
